# PMC6547541-13059 2019 1713 MOESM2 ESM.xlsx-Betw UP-Unnamed 30

Organism: Homo sapiens
Source: Enrichr library Rummagene signatures
Set type: gene sets mined from supplementary tables of open-access papers
Resource: https://rummagene.com/

Labelled up (56):
C8orf44-SGK3, EIF5A, EIF5AL1, HEY1, HGF, HYAL2, LARP1, MOB4, NCK2, NME1-NME2, NME2, NME2P1, NR0B1, NUP93, PEX14, PHB2, PHF1, PIN1, POU2F3, PPP1CA, PRDM1, PRKG1, PSMB5, PSMC2, PSMD4,
RHOD, RORB, RPL11, RPL26, RPL26L1, RPL4, RPS14, RPS6KA5, RUNX1T1, SERINC1, SERPINE2, SF3B4, SGK3, SLC7A7, SLIRP, SLIT3, SNAI2, SSBP3, SUSD4, TBL1X, TBL1Y, TCEAL1, TCF7, TEAD3, TMSB4X,
TRAPPC5, TRIM6, VEGFB, VWA5B2, VWC2L, ZNF385A

Study: PMC6547541
